CLYBL (Homo sapiens): relations recorded in curated interaction databases

CLYBL interacts with CD300E (BioGRID) [PMID 33961781]; CLPP (BioGRID) [PMID 31056398, 32628020]; FAM118B (BioGRID) [PMID 33961781]; FAM181A (BioGRID) [PMID 33961781]; GATD3 (BioGRID) [PMID 32877691]; HNF1A (BIND) [PMID 14988562]; HNF4A (BIND) [PMID 14988562]; INPP5D (BioGRID) [PMID 20304029]; LAT (BioGRID) [PMID 11368773]; LYN (BioGRID) [PMID 35831314]; POLL (BioGRID) [PMID 33961781]; RNASE9 (BioGRID) [PMID 33961781]; RNF8 (BioGRID) [PMID 35831314]; TRIM67 (BioGRID) [PMID 36215168]; XXYLT1 (BioGRID) [PMID 33961781].